Organism: Rattus norvegicus
Source: miEAA, miRTarBase mature

microRNAs (1):
rno-miR-17-5p

microRNA set: Il6st
